Organism: Drosophila melanogaster
Source: Alliance of Genome Resources curated wild-type expression

Genes expressed here (1):
- AstA (Allatostatin A): (third instar larval stage, immunohistochemistry) PMID:15626507

Structure: embryonic/larval superior lateral protocerebrum
Thin layer of larval synaptic neuropil found lateral to the superior medial protocerebrum, separated from it by axon bundles of the DPlc lineages (Hartenstein et al., 2015). It is the precursor to the adult superior lateral protocerebrum and lateral horn domains (Pereanu et al., 2010; Hartenstein et al., 2015).
Identifier: FBbt:00007064
Synonyms: larval SLP; larval SLP/LH
Parent terms: is a synaptic neuropil domain; part of larval superior protocerebrum
